Organism: Homo sapiens
Source: miEAA, miRPathDB GO Molecular function mature

microRNAs (3):
hsa-miR-3688-3p hsa-miR-4645-3p hsa-miR-564

microRNA set: 7S RNA binding
